GO term: negative regulation of canonical Wnt signaling pathway
Species: Mus musculus
Database: Gene Ontology annotations
Description: Any process that decreases the rate, frequency, or extent of the Wnt signaling pathway through beta-catenin, the series of molecular signals initiated by binding of a Wnt protein to a frizzled family receptor on the surface of the target cell, followed by propagation of the signal via beta-catenin, and ending with a change in transcription of target genes.
Identifier: GO:0090090
Synonyms: negative regulation of canonical Wnt receptor signaling pathway; negative regulation of canonical Wnt receptor signalling pathway; negative regulation of canonical Wnt-activated signaling pathway; negative regulation of Wnt receptor signaling pathway through beta-catenin
Parent terms: is a negative regulation of Wnt signaling pathway; is a regulation of canonical Wnt signaling pathway
Regulates: negatively regulates canonical Wnt signaling pathway
Aspect: biological process
Evidence codes: IBA biological aspect of ancestor; IDA direct assay; IEA electronic annotation; IGI genetic interaction; IMP mutant phenotype; ISO sequence orthology; ISS sequence or structural similarity

Genes annotated directly (86):
- Sost (sclerostin): acts upstream of or within, IGI with Wnt3a (occurs in neuroblast (sensu Vertebrata); negatively regulates canonical Wnt signaling pathway) PMID:19896444; IGI with Lrp6 (negatively regulates canonical Wnt signaling pathway) PMID:20359476 | involved in, IEA; ISO
- Notum (notum palmitoleoyl-protein carboxylesterase): acts upstream of or within, IDA PMID:30622831 | involved in, IBA
- Fzd1 (frizzled class receptor 1): acts upstream of or within, IDA PMID:14627707
- Sox17 (SRY (sex determining region Y)-box 17): involved in, IMP (part of heart development) PMID:17360443; IMP (negatively regulates negative regulation of cell population proliferation) PMID:17875931; IBA; IEA; 1 more
- Ctnnbip1 (catenin beta interacting protein 1): involved in, IDA PMID:10898789; IEA; ISO
- Sfrp4 (secreted frizzled-related protein 4): involved in, IMP PMID:27355534; ISO; IEA
- Draxin (dorsal inhibitory axon guidance protein): involved in, IDA PMID:19857465; IBA; IEA
- Sdhaf2 (succinate dehydrogenase complex assembly factor 2): acts upstream of or within, IMP (occurs in epithelial cell of lung; negatively regulates canonical Wnt signaling pathway) PMID:23983127; ISO | involved in, IEA
- Tmem64 (transmembrane protein 64): involved in, IMP PMID:25979161
- Nkx2-5 (NK2 homeobox 5): involved in, IDA PMID:19479054
- Hdac2 (histone deacetylase 2): acts upstream of or within, IGI with Hdac1 PMID:19503085
- Ctnnb1 (catenin beta 1): involved in, IDA PMID:10898789
- Isl1 (ISL1 transcription factor, LIM/homeodomain): acts upstream of or within, IGI with Ctnnb1 (negatively regulates canonical Wnt signaling pathway) PMID:19620969
- Scyl2 (SCY1-like 2 (S. cerevisiae)): acts upstream of, ISO
- Limd1 (LIM domains containing 1): involved in, IMP PMID:18657804
- Kremen1 (kringle containing transmembrane protein 1): involved in, IMP PMID:26206087
- Gpc3 (glypican 3): acts upstream of or within, IMP (negatively regulates canonical Wnt signaling pathway) PMID:15537637; ISO
- Sfrp2 (secreted frizzled-related protein 2): acts upstream of or within, IGI with Wnt3a PMID:17462603; IDA PMID:17804636; IGI with Dkk1 (negatively regulates canonical Wnt signaling pathway) PMID:18257070; IGI with Sfrp1 (negatively regulates canonical Wnt signaling pathway) PMID:18257070; 3 more | involved in, ISO; IEA
- Fuz (fuzzy planar cell polarity protein): involved in, IMP PMID:21935430
- Dact1 (dishevelled-binding antagonist of beta-catenin 1): acts upstream of or within, IMP PMID:19073771 | involved in, IBA; IEA; ISO
- Mllt3 (myeloid/lymphoid or mixed-lineage leukemia; translocated to, 3): acts upstream of or within, ISO
- Frzb (frizzled-related protein): acts upstream of or within, IGI with Wnt3a PMID:19961844 | involved in, IEA; ISO
- Cyld (CYLD lysine 63 deubiquitinase): involved in, ISS; ISO
- Sostdc1 (sclerostin domain containing 1): acts upstream of or within, IMP (negatively regulates canonical Wnt signaling pathway) PMID:22509524
- Rapgef1 (Rap guanine nucleotide exchange factor (GEF) 1): acts upstream of or within, IGI with Fgf2 (negatively regulates canonical Wnt signaling pathway) PMID:16858399
- Foxo3 (forkhead box O3): acts upstream of or within, IGI with Foxo1 (occurs in neuroblast (sensu Vertebrata); negatively regulates canonical Wnt signaling pathway) PMID:19896444; IGI with Wnt3a (occurs in neuroblast (sensu Vertebrata); negatively regulates canonical Wnt signaling pathway) PMID:19896444
- Mesp1 (mesoderm posterior 1): involved in, IDA (part of heart induction) PMID:18297060
- Shh (sonic hedgehog signaling molecule): acts upstream of or within, IMP (negatively regulates canonical Wnt signaling pathway) PMID:17284610
- Cav1 (caveolin 1, caveolae protein): involved in, IDA PMID:10816572
- Lats2 (large tumor suppressor 2): acts upstream of or within, IGI with Ctnnb1 (negatively regulates canonical Wnt signaling pathway) PMID:21512031 | involved in, IEA; ISO
- Mdk (midkine): involved in, IMP PMID:21185956
- Dab2ip (disabled 2 interacting protein): involved in, IMP PMID:20080667; IEA; ISO
- Sox2 (SRY (sex determining region Y)-box 2): involved in, IDA PMID:17875931; ISO; IEA
- Axin1 (axin 1): acts upstream of or within, IDA PMID:15579909; IDA PMID:19204372 | involved in, IDA PMID:11955436; IEA; IBA; ISO
- Shisa6 (shisa family member 6): involved in, IMP PMID:28196692
- Hdac1 (histone deacetylase 1): acts upstream of or within, IGI with Hdac2 PMID:19503085 | involved in, IEA; ISO
- Tbx18 (T-box18): involved in, IDA (part of neural plate anterior/posterior regionalization) PMID:17584735
- Cby1 (chibby family member 1, beta catenin antagonist): acts upstream of or within, IMP (negatively regulates canonical Wnt signaling pathway) PMID:19364920
- Tmem131l (transmembrane 131 like): involved in, ISS; IBA; IEA; ISO
- Ptpro (protein tyrosine phosphatase receptor type O): involved in, IDA PMID:20804755; IBA
- Tmem196 (transmembrane protein 196): involved in, IMP PMID:36355209
- Lmbr1l (limb region 1 like): involved in, IMP PMID:31073040
- Ubac2 (ubiquitin associated domain containing 2): involved in, IMP PMID:31073040; IEA; ISO
- Kctd1 (potassium channel tetramerisation domain containing 1): involved in, ISS; ISO
- Notch1 (notch 1): acts upstream of or within, IMP PMID:19620969; IMP PMID:25535395
- Amfr (autocrine motility factor receptor): involved in, IMP PMID:31073040; IEA; ISO
- Wnt5a (WNT family member 5A): acts upstream of or within, IMP (negatively regulates canonical Wnt signaling pathway) PMID:12952940; IGI with Ror2 PMID:16602827; IGI with Wnt3a PMID:16602827; IDA PMID:17244647; 4 more | involved in, IGI with Wnt3a PMID:17244647; IDA PMID:18986540; IDA PMID:23569434
- Nkd1 (naked cuticle 1): involved in, IDA PMID:11274398; IDA PMID:11356022; IEA; ISO
- Sox9 (SRY (sex determining region Y)-box 9): acts upstream of or within, IDA PMID:17698607; IDA (negatively regulates canonical Wnt signaling pathway) PMID:19047045 | involved in, IMP PMID:15132997; IDA PMID:17875931
- Lrp4 (low density lipoprotein receptor-related protein 4): acts upstream of or within, IDA PMID:20383322; IGI with Dkk1 PMID:20383322 | involved in, IBA; IEA; ISO
- Fermt1 (fermitin family member 1): involved in, IMP PMID:24681597
- Nphp4 (nephronophthisis 4 (juvenile) homolog (human)): involved in, IEA; IBA; ISO
- G3bp1 (G3BP stress granule assembly factor 1): acts upstream of or within, IMP PMID:21652632
- Axin2 (axin 2): involved in, IMP (part of mitral valve morphogenesis; part of aortic valve morphogenesis) PMID:28069701; IEA; IBA; ISO
- Foxo1 (forkhead box O1): acts upstream of or within, IGI with Foxo3 (occurs in neuroblast (sensu Vertebrata); negatively regulates canonical Wnt signaling pathway) PMID:19896444; IGI with Wnt3a (occurs in neuroblast (sensu Vertebrata); negatively regulates canonical Wnt signaling pathway) PMID:19896444
- Shisa3 (shisa family member 3): acts upstream of or within, IDA (occurs in osteoblast) PMID:31222549
- Cdh2 (cadherin 2): acts upstream of or within, IGI with Lrp5 PMID:19075000; IGI with Wnt3a PMID:19075000
- Apc (APC, WNT signaling pathway regulator): acts upstream of or within, IMP (negatively regulates canonical Wnt signaling pathway) PMID:11756652; IMP (negatively regulates canonical Wnt signaling pathway) PMID:15198980; IMP (negatively regulates canonical Wnt signaling pathway) PMID:15563600; ISO | involved in, IBA; ISO
- Mapk14 (mitogen-activated protein kinase 14): involved in, IMP PMID:17202865
- Lzts2 (leucine zipper, putative tumor suppressor 2): acts upstream of or within, IGI with Axin2 PMID:23275340 | involved in, IBA
- Smad4 (SMAD family member 4): acts upstream of or within, ISO
- Dkk1 (dickkopf WNT signaling pathway inhibitor 1): acts upstream of or within, IGI with Wnt1 PMID:15143170; IDA PMID:17128274; IDA PMID:17804636; IGI with Sfrp2 (negatively regulates canonical Wnt signaling pathway) PMID:18257070; 6 more | involved in, IGI with UniProtKB:O00755, UniProtKB:P02649 PMID:16805831; IDA PMID:17027228; IDA PMID:17360443; IDA (part of heart induction) PMID:18297060; 4 more
- Wnt5b (WNT family member 5B): acts upstream of or within, IGI with Wnt3a PMID:15796911
- Dact3 (dishevelled-binding antagonist of beta-catenin 3): acts upstream of or within, IMP (occurs in small intestine; negatively regulates canonical Wnt signaling pathway) PMID:23580654 | involved in, ISS; IBA; IEA; ISO
- Egr1 (early growth response 1): involved in, IMP PMID:18281035
- Stk4 (serine/threonine kinase 4): acts upstream of or within, IGI with Stk3 (negatively regulates canonical Wnt signaling pathway) PMID:20080598 | involved in, IBA; IEA; ISO
- Tmem88 (transmembrane protein 88): involved in, ISS (occurs in plasma membrane); IBA; IEA; ISO
- Mest (mesoderm specific transcript): involved in, IDA PMID:21375506
- Ankrd6 (ankyrin repeat domain 6): acts upstream of or within, IDA PMID:19591803; IGI with UniProtKB:P42568 PMID:19591803
- Stk3 (serine/threonine kinase 3): acts upstream of or within, IGI with Stk4 (negatively regulates canonical Wnt signaling pathway) PMID:20080598 | involved in, IBA; IEA; ISO
- Cdon (cell adhesion associated, oncogene regulated): involved in, IMP (occurs in aorta) PMID:36609601
- Stk11 (serine/threonine kinase 11): involved in, IEA; ISO; ISS PMID:15731909
- Sfrp1 (secreted frizzled-related protein 1): acts upstream of or within, IGI with Wnt3a PMID:17462603; IGI with Sfrp2 (negatively regulates canonical Wnt signaling pathway) PMID:18257070; IGI with Dkk1 (negatively regulates canonical Wnt signaling pathway) PMID:18257070; IGI with Sfrp2 (negatively regulates canonical Wnt signaling pathway) PMID:19850029; 2 more | involved in, IDA PMID:16149051; ISO; IEA
- Gsk3b (glycogen synthase kinase 3 beta): involved in, IMP (part of regulation of apoptotic process) PMID:12154096; IBA; IEA; ISO
- Chd8 (chromodomain helicase DNA binding protein 8): acts upstream of or within, ISO PMID:22083958 | involved in, ISS; IBA; ISO
- Wnt11 (WNT family member 11): acts upstream of or within, IDA PMID:18155657 | involved in, ISS; IEA; ISO
- Znrf3 (zinc and ring finger 3): involved in, ISS; IBA; IEA; ISO
- Sox10 (SRY (sex determining region Y)-box 10): involved in, IDA PMID:17875931
- Ddit3 (DNA-damage inducible transcript 3): involved in, IDA PMID:16434966
- Ror2 (receptor tyrosine kinase-like orphan receptor 2): acts upstream of or within, IGI with Wnt5a PMID:16602827
- Cthrc1 (collagen triple helix repeat containing 1): acts upstream of or within, IDA PMID:18606138
- Gsdma3 (gasdermin A3): acts upstream of or within, IDA (occurs in hair follicle) PMID:25860385; IMP (occurs in hair follicle) PMID:25860385
- Invs (inversin): involved in, ISS; ISO
- Cdh1 (cadherin 1): acts upstream of or within, IMP (negatively regulates canonical Wnt signaling pathway) PMID:22766025
- Siah2 (siah E3 ubiquitin protein ligase 2): acts upstream of or within, ISO
- Tmem170b (transmembrane protein 170B): involved in, ISS; IBA; IEA; ISO

Genes annotated directly: involved in, IEA; ISO (23):
- Apoe (apolipoprotein E)
- Bicc1 (BicC family RNA binding protein 1)
- Bmp2 (bone morphogenetic protein 2)
- Fzd6 (frizzled class receptor 6)
- Gli1 (GLI-Kruppel family member GLI1)
- Gli3 (GLI-Kruppel family member GLI3)
- Grem1 (gremlin 1, DAN family BMP antagonist)
- Jade1 (jade family PHD finger 1)
- Lats1 (large tumor suppressor)
- Mad2l2 (MAD2 mitotic arrest deficient-like 2)
- Nherf1 (NHERF family PDZ scaffold protein 1)
- Nkd2 (naked cuticle 2)
- Nog (noggin)
- Pfdn5 (prefoldin 5)
- Ppp2ca (protein phosphatase 2 (formerly 2A), catalytic subunit, alpha isoform)
- Prickle1 (prickle planar cell polarity protein 1)
- Prkn (parkin RBR E3 ubiquitin protein ligase)
- Ptpru (protein tyrosine phosphatase receptor type U)
- Rbms3 (RNA binding motif, single stranded interacting protein)
- Ruvbl2 (RuvB-like AAA ATPase 2)
- Snai2 (snail family zinc finger 2)
- Tle5 (TLE family member 5, transcriptional modulator)
- Wwtr1 (WW domain containing transcription regulator 1)

Genes annotated directly: involved in, IBA (11):
Dkk4 Dkkl1 Frmd8 Gsk3a Tle1 Tle4 Tle6 Tle7 Tmem278 Tpbg Tpbgl

Genes annotated directly: involved in, IBA; IEA; ISO (6):
- Dkk2 (dickkopf WNT signaling pathway inhibitor 2)
- Dkk3 (dickkopf WNT signaling pathway inhibitor 3)
- Emd (emerin)
- Mcc (mutated in colorectal cancers)
- Otud5 (OTU domain containing 5)
- Tle3 (transducin-like enhancer of split 3)

Genes annotated directly: involved in, IBA; ISO (5):
- Apc2 (APC regulator of WNT signaling pathway 2)
- Csnk1a1 (casein kinase 1, alpha 1)
- Dab2 (disabled 2, mitogen-responsive phosphoprotein)
- Tcf7l2 (transcription factor 7 like 2, T cell specific, HMG box)
- Tle2 (transducin-like enhancer of split 2)

Genes annotated directly: involved in, ISO (4):
App, Nppa, Ppp2r3a, Sfrp5

Genes annotated directly: involved in, ISS; IEA; ISO (5):
- Amer1 (APC membrane recruitment 1)
- Nphp3 (nephronophthisis 3 (adolescent))
- Ccdc88c (coiled-coil domain containing 88C)
- Amer2 (APC membrane recruitment 2)
- Sox13 (SRY (sex determining region Y)-box 13)

Shown not to apply (1):
- Wnt5a : involved in, IDA PMID:15748172

Complexes and other annotated entities (1):
- Beta-catenin-ICAT complex: involved in, IDA PMID:10898789
